# Brain Injuries, Traumatic

Organism: Homo sapiens
Source: Comparative Toxicogenomics Database

Marker or mechanism genes (12):
- ICAM1 (intercellular adhesion molecule 1): PMID 28642177
- IL1B (interleukin 1 beta): PMID 28642177
- ITGB1 (integrin subunit beta 1): PMID 25668593
- LAMA1 (laminin subunit alpha 1): PMID 25668593
- MMP9 (matrix metallopeptidase 9): PMID 25668593
- MPO (myeloperoxidase): PMID 25668593
- NOS2 (nitric oxide synthase 2): PMID 28642177
- OCLN (occludin): PMID 25668593
- PARP1 (poly(ADP-ribose) polymerase 1): PMID 15829224, 28642177
- PTGS2 (prostaglandin-endoperoxide synthase 2): PMID 28642177
- RELA (RELA proto-oncogene, NF-kB subunit): PMID 25668593, 28642177
- TNF (tumor necrosis factor): PMID 28642177

Therapeutic target genes (2):
- NMNAT1 (nicotinamide nucleotide adenylyltransferase 1): PMID 27822499
- UBE4B (ubiquitination factor E4B): PMID 27822499

Identifier: MESH:D000070642
